Pax4 (paired box 4)
Mus musculus, RegNetwork

Targets (1556):
mmu-miR-148a-3p, Slc25a23, mmu-miR-181a-5p, Slc29a1, mmu-miR-23a-5p, mmu-miR-125a-5p, Mcu, Msh6, Gcg, mmu-miR-181a-2-3p, Amfr, Bcap31, Slc39a7, Arx, mmu-miR-1957b, Apold1, Trpc5, Cbarp, Mtag2, Zcwpw1, Rrp9, mmu-miR-670-3p, Twist1, Pou4f3, Ackr1,
Hoxc4, Mir483, Mir5112, Arhgap45, mmu-miR-3109-3p, Ptf1a, Mir682, Mir5123, Mapk8, 1700025C18Rik, Rhot2, Ppfia2, mmu-miR-10b-5p, Grwd1, Slc25a33, mmu-miR-760-5p, Mgat3, Esrp2, Srsf1, Or5as1, mmu-miR-29b-1-5p, mmu-miR-221-5p, mmu-miR-3093-5p, Arpp19, Bcl7a,
Frmpd1, Slc7a9, Rara, Nedd4l, Nrtn, 1700008J07Rik, mmu-miR-3082-3p, Nanos3, mmu-miR-212-3p, Slc25a28, Hmgxb3, Yaf2, mmu-miR-376c-5p, Dcaf6, Cpne6, mmu-miR-667-3p, Pnkd, Fbrs, Medag, Abcc8, mmu-miR-181b-2-3p, Mir212, mmu-miR-216b-3p, Arid5b, Mir129-2,
Dhx15, mmu-miR-212-5p, Nlgn2, Zfhx3, mmu-miR-218-5p, Rplp2, mmu-miR-5132-5p, Mir767, Tac4, Ripor2, Trim24, Mir6244, Tmem154, Ppm1b, mmu-miR-344-3p, mmu-miR-142-5p, Foxq1, Pcbp4, Pyroxd1, mmu-miR-486-5p, Frs3, 1700025G04Rik, mmu-miR-1966-5p, Foxd3, Pofut1,
mmu-miR-487b-5p, Grhl3, Sptbn2, Zfhx4, Dot1l, mmu-miR-684, Cenpi, Ago2, Fbxw7, Matn4, Mlh1, Aloxe3, Sclt1, Gdi1, mmu-miR-1933-3p, Cuta, Kcnn2, Mitf, Kcnj3, Polr3gl, Otud5, Tor1aip2, Mir6541, Rnf214, 4931440J10Rik,
Xylt1, Atg16l1, Snta1, Gm614, Arfgap2, 3830408C21Rik, Trir, Pskh1, mmu-miR-698-3p, Mir6351, BC028528, Hspe1, C230037L18Rik, Ralgapb, Ccdc40, Qki, Gpsm3, Klhl40, Hoxb3, Iqsec3, Otud4, Pcdh19, mmu-miR-381-3p, 4930449E18Rik, Ola1,
mmu-miR-543-5p, AI314831, Trim46, mmu-miR-361-5p, 2010109A12Rik, Rarg, mmu-miR-466c-5p, Nkx2-4, Necab2, Tnip3, Hic1, Mir467h, Fst, mmu-miR-344g-3p, 1110032F04Rik, Mxi1, mmu-miR-22-5p, Sdf4, Mtmr12, Parp11, Ppt2, Cacna1c, 1700084E18Rik, mmu-miR-383-3p, Lss,
Tpbgl, Pura, Mtss2, mmu-miR-140-3p, Usf2, Vim, Pknox2, Ciart, Hnrnpc, B4galt2, Pafah1b1, Ripor1, Mllt6, Agap3, Mir207, Maf, Mir1906-2, Mdga2, Cpeb2, Actc1, Sema5b, Abca7, Lrrd1, Ptdss1, Oip5os1,
Pusl1, Cald1, Id2, Fat2, Arap3, Chd7, Onecut1, Mir1931, Ntn4, L2hgdh, Rassf9, mmu-miR-122-5p, mmu-miR-466e-5p, Prune1, Fgfr1op2, Man1a, Ehd4, Mir670, Or5m8, mmu-miR-190b-5p, Tbc1d24, Atp6v1b2, Npbwr1, Kat5, Rarres2,
Klhl29, Setd5, Cic, Cdx1, 1810007C17Rik, mmu-miR-216b-5p, Camk2a, Lins1, Mgat2, Tbr1, Nucb2, mmu-miR-181b-5p, Tbx15, Prkag1, Eif1ad, Dcp1b, mmu-miR-452-5p, Gcnt2, mmu-miR-5615-3p, Ubr3, Epo, Cbln1os, mmu-miR-361-3p, Cmtm3, Slc15a4,
Sgtb, G630093K05Rik, Zkscan17, mmu-miR-1894-5p, Tagln2, Chst8, Lmo3, Pelo, 4930480M12Rik, Ap1g1, Atp2b2, C1qtnf5, 4930539J05Rik, Hoxa11os, Khdrbs1, mmu-miR-344g-5p, mmu-miR-1249-3p, mmu-miR-100-3p, Nr2f2, Arhgef25, Parp8, Klf13, mmu-miR-300-5p, Stard10, Mir22,
C1ql1, Erbin, Cisd1, mmu-miR-376c-3p, Zdhhc14, Pou2f3, mmu-miR-100-5p, mmu-miR-3109-5p, Kpnb1, Actn1, Sac3d1, mmu-miR-376a-3p, Sort1, 2510039O18Rik, Hsd17b8, mmu-miR-1940, mmu-miR-493-5p, Lrrc4, mmu-miR-101b-3p, Pou3f1, Mir467f, 2900092D14Rik, Prlh, Flii, Zfta,
Cnot6l, Klk10, Dcaf13, Yy1, Lrfn4, Mtf1, Nrgn, Hnf4aos, Mir1954, Fgf12, Stmn2, Mir5046, Rhoq, Cystm1, Esrrg, Traf4, Pias3, Zfp710, mmu-miR-3065-3p, mmu-miR-1897-3p, Rassf1, mmu-miR-146a-5p, mmu-miR-10b-3p, Phf12, Mir3964,
Asphd1, Hoxa13, Masp1, Lrp12, Cfap95, Onecut3, Hhex, C1ql3, Qprt, Mir6395, C630043F03Rik, Efna2, Kctd15, mmu-miR-501-5p, Actbl2, Dhx33, Npcd, E130006D01Rik, Prob1, Cacng3, Nynrin, mmu-miR-3058-3p, Arpc2, Dennd2a, mmu-miR-302c-5p,
Hoxd13, Raly, Gnas, Foxl2, Dao, Trim8, Mir1966, Ints9, Brd7, Npepps, Loxl1, Gyg1, mmu-miR-6537-5p, Shkbp1, Epn3, Gata6, Tmpo, Vsx2, Ltap1, Dlx6os2, Bahcc1, Myo16, Mir1905, mmu-miR-125b-1-3p, Ptms,
Cadm3, Cacng7, Tcf4, 1700052K11Rik, mmu-miR-3058-5p, mmu-miR-188-3p, 4930503O07Rik, Mir713, mmu-miR-99b-3p, Pdzd4, Or5o1, Tnk2, Hnrnpr, mmu-miR-190a-5p, Uckl1os, B4galt1, Rap1gap, Tmem270, mmu-miR-3096a-3p, mmu-miR-698-5p, Rab8a, Gm6313, Ing3, Sap130, Cdk5,
Gm14204, Atxn7, mmu-miR-146a-3p, Chrnb1, Pdzrn3, Hspb2, Speg, mmu-miR-223-3p, Foxb2, mmu-miR-483-3p, mmu-miR-344f-3p, Zmat1, Mir687, Tmie, Tcf20, mmu-miR-381-5p, Klf10, Kcnj13, Nuak2, Slc44a4, Phf21a, Mab21l1, Cacnb3, Timm13, mmu-miR-28a-3p,
Kdm6b, mmu-miR-495-3p, Desi1, Mir5098, Cabp7, mmu-miR-219-5p, A930024E05Rik, Mbd2, Relb, B3gnt2, Fam193b, Mir324, Lix1, C130026L21Rik, Elp6, Rell2, Mab21l2, Elapor1, Vil1, mmu-miR-466m-5p, mmu-miR-26b-5p, mmu-miR-1196-3p, Npat, Alg10, mmu-miR-501-3p,
mmu-miR-669a-5p, Hsd3b7, Irs1, Mir5136, Cnnm4, Slc16a11, Mir1956, Il2ra, Tshz2, Hrh3, Or1r1, Galnt16, Trip12, Arhgap30, Snph, Unc13d, Atp1a3, Hook1, Zfp574, Gpr174, Csnk1d, Insyn1, Fut8, Zfp608, Hnrnpdl,
Runx2, Rcan2, Ager, Usp39, Gmnc, Mir5118, Megf9, Timm10b, Sync, Ube2d3, Kat6b, Lefty2, Etv5, Parl, mmu-miR-325-5p, Ttyh1, mmu-miR-338-5p, Mir5120, Mir10b, Il6, Grin3b, mmu-miR-3062-5p, Erg28, Nr1d1, Mthfr,
Grin2d, Mboat2, Rgs7bp, Lrrn3, Six1, Camk2b, Dpy19l1, Dclk1, mmu-miR-320-3p, Sez6, Baiap2, Fibcd1, Zfp706, Mir1906-1, Adcyap1r1, Phex, Grid1, Atf7, mmu-miR-208b-5p, Iws1, mmu-miR-320-5p, Naalad2, Ntn3, Ugt1a1, Trib1,
Sntb2, Agt, Fbxl15, Hif3a, Tmem158, Kntc1, Lrrc24, Mir690, Alkbh5, mmu-miR-1843a-3p, mmu-miR-1247-3p, Nr2f1os, mmu-miR-1934-5p, Pcdhb22, Tle3, Cyp2f2, Fam221b, Bahd1, Tmem255a, mmu-miR-654-3p, Samd4b, Mir6409, Arhgap31, Prrg3, Dzip3,
Crtc2, Gpm6b, mmu-miR-9-3p, BC065397, Fosb, mmu-miR-466c-3p, Thumpd1, Pfn3, Gpr50, mmu-miR-24-2-5p, Plec, mmu-miR-187-3p, Lrig3, mmu-miR-199a-5p, mmu-miR-203-3p, Rasgrp3, Ntm, Egfr, Dynlt4, Tmem163, mmu-miR-1196-5p, Elf4, Asap1, Sh3rf3, Arid2,
Ankrd63, Lrguk, mmu-miR-3059-3p, Hcn2, mmu-miR-493-3p, mmu-miR-326-5p, Ssbp4, Bdnf, Pax6, 2810408A11Rik, Zfp36, Ppp1cc, 1700034P13Rik, mmu-miR-1897-5p, mmu-miR-374c-3p, Mir6236, Zfyve27, Kynu, Naa11, Pcnx3, mmu-miR-344d-3p, Mprip, Sesn1, mmu-miR-3096a-5p, Trmt2a,
Haus3, Myo1c, Pus10, Mir6377, mmu-miR-654-5p, Rnf41, Mir99b, mmu-miR-142-3p, Emp1, Myh10, Cyrib, Anks1b, Th, mmu-miR-3099-5p, Smtn, Myadml2, Syt16, Guca2b, Mn1, Ak4, Zbtb7b, Mir6391, Map4k4, Ckmt1, Dlx3,
Hes1, Dgat2, Slc10a5, Wfikkn2, Col13a1, Mir105, Ppia, Rnf19b, Runx1t1, mmu-miR-324-3p, Fbxo2, mmu-miR-692, Pcsk7, Cand1, Stk38, Mir707, Hs3st1, Msx1, Hs3st4, Arid3a, Scfd2, Has2, Chrm1, Polr2l, Kif13a,
Gm13490, Wnt10a, mmu-miR-376a-5p, Sik2, Pmpca, Wdr18, Ybx2, Hoxb1, Mir6411, Plekhh3, Mir1961, B2m, Cdkl3, Elk3, mmu-miR-151-3p, Cmpk1, Msln, Klc3, Npas1, mmu-miR-26b-3p, LOC629393, Xab2, Hdac6, Sqstm1, Abtb2,
Setd1b, mmu-miR-383-5p, Phactr3, Zfp438, 4930578I06Rik, Mycn, Slc41a1, Map1a, Pou3f3, Zbtb9, Celf4, Setbp1, Mir695, Ptchd1, Baz1b, Rcn2, Lims1, mmu-miR-467a-5p, Sgk1, Ptprg, Dbn1, Mir5126, Mir3962, R74862, Cbfb,
Syt12, Sephs1, Emx2os, Fbxl8, Lat, D730001G18Rik, Mir6240, Rap2a, Col4a2, Sox14, Uts2, Pdzd8, Sap30, Slc39a4, Lhx2, Vgf, Mir1191, Crebzf, Srp14, Crtac1, Mir1946b, Jrk, Sp5, Trip4, 4921504A21Rik,
Angptl7, Nav2, Elovl5, Selenoo, Skor1, Mir6387, Prelp, Hoxd12, Mir9-2hg, Mir467a-10, Nos3, Abca12, mmu-miR-1199-5p, mmu-miR-27a-5p, B4galt3, mmu-miR-216a-3p, mmu-miR-216a-5p, mmu-miR-208a-5p, Ark2c, mmu-miR-181a-1-3p, Robo3, Gm13544, Prr7, Meis1, mmu-miR-148a-5p,
mmu-miR-181d-3p, Atpaf1, Zfp652os, mmu-miR-344f-5p, Lipm, Tenm4, Cited1, Tead3, Kifc2, Flnc, 5031426D15Rik, Gm11627, Gm10549, Syt2, Map3k11, Ccnd2, Slc45a3, Mir5116, Mir762, 9530082P21Rik, Msrb3, Mir195b, Adcy5, Foxl2os, Slc12a6,
C1ql2, Ddx42, Vapa, Bcl7c, Tjp1, mmu-miR-3103-5p, Zzz3, Nkx2-3, Cdk16, Nhlh1, Mir6345, En1, 2310034G01Rik, Hnrnpu, Eif1b, Amd1, Artn, Mir124-2hg, mmu-miR-152-5p, Sp4, Clcn3, Aak1, Zbtb16, mmu-miR-470-5p, Qrich1,
Tcf7l2, Sart3, mmu-miR-326-3p, mmu-miR-466m-3p, mmu-miR-499-3p, Nme3, Vwa5b2, Scnm1, Cpa6, Fam181a, Ankmy2, Grpel1, Dennd2b, Pcbp2, 9130209A04Rik, Pip4k2b, Cbx6, mmu-miR-543-3p, Pycr3, Gm20063, mmu-miR-222-5p, Mir9-2, mmu-miR-325-3p, Dlx6os1, Dmrta2,
mmu-miR-5617-3p, Mreg, Ubald2, mmu-let-7e-3p, Mzf1, P3h3, C130021I20Rik, mmu-miR-152-3p, Mir669g, Tcf15, Atxn7l3, Gm5577, Basp1, 1700041M19Rik, Gatad2a, Hoxaas3, Mix23, Mir6413, mmu-miR-203-5p, Grik4, Wrap53, Cert1, Cox5a, Mir1249, mmu-miR-338-3p,
Itgb7, mmu-miR-615-5p, Bicd1, Gpr27, Rbks, Slit2, Flna, mmu-miR-302d-5p, Furin, Pycr1, Tll1, Tbc1d10b, Gon4l, Slc39a14, Gria1, Naa30, mmu-miR-342-5p, Kcnq3, Ubl3, Mir1971, Git1, Pbx1, Lhx4, Prr19, Emx2,
Ubtf, Stk32c, mmu-miR-199a-3p, Hoxd3os1, Dlg2, Ndufa9, Mir706, Zeb1os1, mmu-miR-302c-3p, Rsbn1l, mmu-miR-1943-3p, Esam, Ap1s2, Fam120a, Il17d, Trpt1, Foxp4, mmu-miR-137-5p, Ltbp4, Cnbp, Mfrp, Nr2f1, Pbx2, Rxfp4, Senp6,
Ntn1, Cyth2, Ppp2ca, mmu-miR-140-5p, mmu-miR-29a-5p, Zic3, Pitpnm3, Wfikkn1, Creb3, Twnk, Gm12830, Fbxo44, Lpxn, Inava, Mir6357, Dbc1, Cd34, Hivep2, Parva, Acadsb, Capg, mmu-miR-1247-5p, Gm13889, Chtf18, mmu-miR-1965,
Id4, Slc6a12, Neurog3, Slc9a6, Spred3, Rgs11, Rhot1, Nnat, Mgat1, mmu-miR-190b-3p, Tspyl3, D130009I18Rik, mmu-miR-504-3p, mmu-miR-208b-3p, Uchl3, Hoxd10, Spaca6, Calcr, Dpys, Msl1, mmu-miR-367-3p, Pfdn6, Sfn, Akr7a5, Mir718,
Efcc1, Aspdh, Chst1, Gm4719, Wnt11, 1700003E16Rik, Khsrp, Gpd1l, mmu-miR-1894-3p, Mir1894, Xkr4, D630013N20Rik, Macrod1, mmu-miR-188-5p, Ccdc91, Notch3, Crabp1, mmu-miR-181d-5p, Tbcb, Thoc2, Ing1, Mir125a, mmu-miR-302b-5p, Hoxc11, Cdh24,
Irak2, Psip1, Myh9, mmu-miR-466b-5p, mmu-miR-487b-3p, Msmo1, Agfg1, Mir1936, Mbtps1, Tbx2, Hopx, Cog7, mmu-miR-221-3p, Or1i2, Pou3f2, mmu-miR-3101-3p, mmu-miR-324-5p, 2610035F20Rik, Cln3, Nelfe, Six4, Doc2b, mmu-miR-615-3p, Tlx1, Rprd2,
Sh3kbp1, mmu-miR-342-3p, 4930599N23Rik, Nfs1, mmu-miR-467a-3p, Kdm2a, 4933436H12Rik, Magi1, mmu-miR-219-2-3p, Zswim6, Rtn4rl1, mmu-miR-670-5p, 0610040F04Rik, Riiad1, Actc1dt, Bcl3, Or52x1, Gm20324, Mir5108, Banp, mmu-miR-137-3p, Ebp, Rusc1, Sik3, Pop5,
Zmat5, mmu-miR-367-5p, Mir1199, Mir467a-3, Tgfb3, Ypel5, mmu-miR-667-5p, mmu-miR-28a-5p, Tfap2b, Astl, Aqp4, Hmbox1, Supt16, Vps35, Gprc5c, Ccdc102a, mmu-miR-1199-3p, Nrip1, A630077J23Rik, mmu-miR-125a-3p, Gabrd, Jag2, Rab38, mmu-miR-3066-5p, Mir5119,
Krt14, 4930405A21Rik, Tfeb, Inhbe, Fam151b, Neurod1, Arfgef2, Nomo1, Wrnip1, Paqr4, Lysmd1, mmu-miR-302a-3p, Heph, Rpl10a, Mir5113, Sp7, mmu-miR-344d-3-5p, Ppp4r1l-ps, Afap1l1, Rnf225, mmu-miR-1934-3p, Ctdsp1, Gm15417, Il1rapl1, Zfp36l2,
Amd2, Zdhhc22, Crmp1, Ebf3, Myod1, Gnat1, Msh5, Gata2, Gpr62, Sdk1, Eif2b4, Shtn1, mmu-miR-467b-3p, B430010I23Rik, mmu-miR-122-3p, Vps26b, mmu-miR-5615-5p, Hoxa5, Nsun6, Pkdcc, Slc26a7, mmu-miR-196b-3p, Btc, mmu-miR-208a-3p, mmu-miR-129-5p,
Ppp1r10, Atg12, mmu-miR-138-2-3p, Tet2, Mir196b, Gabrb3, Mex3b, mmu-miR-29a-3p, Taf11, Mir5135, Sntb1, Zbtb10, mmu-miR-24-3p, Tmem198b, mmu-miR-222-3p, Nyap1, Ciao1, Tcea2, Gsx1, Gfi1, Col5a1, Itsn1, Immt, Krtcap2, Ranbp1,
Grin2a, Mutyh, 4930452N14Rik, mmu-miR-362-3p, Mir6361, mmu-miR-151-5p, Mir22hg, Scrt2, Rbfox2, mmu-miR-3099-3p, Kansl1, Sez6l2, Ncdn, mmu-miR-153-3p, mmu-miR-328-5p, Lrrc71, Dnm1, Mageb18, Krt26, Fam131c, Klf9, Gphn, Lmf1, Fbxl17, Kdm4c,
Hic2, Pcx, Prss21, Ina, Arhgap36, Rps19, Mir6343, Bcl6b, Rbm22, Vasp, Cfap58, Hs6st3, Tox, mmu-miR-6537-3p, A630095N17Rik, mmu-miR-3057-3p, Igf2os, mmu-miR-539-3p, Ttyh3, Nfia, 3110082J24Rik, mmu-miR-466e-3p, mmu-miR-467b-5p, Tpr, AA960436,
Sgms1, Hoxa9, Ppp2r5a, Gfap, Foxo6, Ap4s1, Klhl14, mmu-miR-376b-5p, Tbc1d22a, mmu-miR-374c-5p, Tbrg3, Eif4a1, Gria3, Mir5130, mmu-miR-138-5p, Ust, Mir6355, mmu-miR-3065-5p, Cpxm2, Tnrc6b, Rpl37rt, Fbxo11, Gas2l1, Mir5131, Aqp3,
Poln, C030006K11Rik, Fcer1g, Ugt1a7c, Gm13031, Cby1, mmu-miR-125b-5p, mmu-miR-224-5p, Zdhhc24, mmu-let-7e-5p, Calr4, Asic4, Flvcr2, Clic4, mmu-miR-129-2-3p, Lamtor2, Hnf1a, Mir467a-6, Ccnjl, Lrp1, C330013E15Rik, Gdpd3, Arf4, mmu-miR-187-5p, Dlg3,
Mov10, Ap2a2, Pakap, Kansl1l, Ttc34, mmu-miR-1966-3p, Septin5, Gm10415, Pkd1, Acbd4, mmu-miR-190a-3p, Mir5125, Nhlrc4, Espn, Tcf7, Efna4, Pantr1, Cryab, Foxd1, Stap1, Tmem74b, Vit, mmu-miR-181b-1-3p, mmu-miR-3094-5p, 5430405H02Rik,
Abcb6, Serpini2, Mir3473b, Rdh12, Gm12992, Nxnl2, Mrpl2, Gnao1, mmu-miR-302a-5p, Nol3, Mir6408, Mir100hg, Rad23b, mmu-miR-297a-5p, Dst, Strn, Psd, mmu-miR-3062-3p, Sgk3, Fzd10, Lif, mmu-miR-344-5p, Gas2, Gnai2, Acin1,
St14, mmu-miR-532-3p, Igf2, mmu-miR-3103-3p, mmu-miR-27a-3p, mmu-miR-486-3p, Xcl1, Fbxo33, mmu-miR-1843a-5p, Spry4, mmu-miR-22-3p, mmu-miR-302b-3p, mmu-miR-3084-5p, Shank1, Lingo4, Jup, Wnt1, Nae1, mmu-miR-683, Baiap2l2, Mir6356, mmu-miR-3093-3p, 4930577N17Rik, Mtnap1, mmu-miR-5617-5p,
mmu-miR-153-5p, Crnde, Smad3, Ankrd34a, Git2, Mrpl48, mmu-miR-5132-3p, mmu-miR-499-5p, Txndc16, R3hdm4, Adgrb2, Mir1907, Cxcl5, mmu-miR-223-5p, Slitrk1, mmu-miR-376b-3p, Mrps34, Crlf1, Csmd3, Prmt8, Erf, mmu-miR-3059-5p, Fam78a, Atf2, mmu-miR-466b-3p,
Zyx, Numbl, Prlhr, Prkar2a, Zfp653, Celsr1, Garin4, Rpl15, mmu-miR-3094-3p, C730036E19Rik, Atrnl1, Kcnd3, mmu-miR-470-3p, Ackr4, Tmem256, Syap1, Slc35a4, Mtx1, Pik3cb, Nfkb1, Nme7, 1700007L15Rik, mmu-miR-196b-5p, Ksr1, mmu-miR-181c-5p,
Mllt10, 4930483O08Rik, Med29, Mir7k, Nr2e1, Slc20a1, Crebbp, Maged1, Smg1, AU040320, Cbx3, Cdh2, Nr4a2, Abi3, Slc25a42, Mir6344, Snrnp40, Robo2, Pi16, Rbp4, Aldh1a3, Arhgap27os3, Hoxa3, 4930579G18Rik, Mocs1,
Mafa, mmu-miR-300-3p, BC018242, Dnttip1, mmu-miR-328-3p, Igsf1, mmu-miR-29b-3p, Inca1, Mir1934, Mirlet7e, D930028M14Rik, mmu-miR-302d-3p, Bbx, Ccdc171, Mecp2, B230319C09Rik, Phlpp1, mmu-miR-101b-5p, 4930556M19Rik, Cntfr, mmu-miR-539-5p, Ywhaq, mmu-miR-452-3p, Polk, Themis3,
Chic2, Ccdc169, Plekha1, Gm17762, Tmem198, Gjb4, Mapk4, Ccer2, Gprc5b, Cs, mmu-miR-362-5p, mmu-miR-218-1-3p, Rita1, Abhd8, 1110015O18Rik, Mir6369, mmu-miR-5109, Rcc2, Otx2os1, Sbno2, Mir6347, mmu-miR-23a-3p, Tpp1, Mir669j, Elf3,
Sprr4, Drd3, mmu-miR-99b-5p, Mir1192, Lix1l, Fbxw4, Hoxa6, mmu-miR-483-5p, Sass6, Erc2, Ift25, Mafb, Htr7, mmu-miR-3057-5p, Get4, Dclre1a, 2300002M23Rik, Mir6410, Clasp2, Tlk1, mmu-miR-224-3p, Tlx3, Itga3, Rps10, Ppp1r3a,
Hand1, mmu-miR-1943-5p, Mir6372, Sh2d3c, mmu-miR-760-3p, Acvr1b, mmu-miR-1933-5p, Rbms3, Mien1, Mid1ip1, Dcaf5, Tafa5, Draxin, B230119M05Rik, Dvl2, Arid1a, Snx17, Meg3, Klhdc8a, Mir125b-1, Kcnq5, Akt1, Glra1, Gm16793, Ccdc43,
A230077H06Rik, Fam89a, Ssbp3, Dusp2, mmu-miR-9-5p, Mir26b, Mrm3, Ptpn21, 4930515G01Rik, mmu-miR-669a-3p, Gpd1, Ddit3, AI854517, Eif5a, Vstm5, Hp1bp3, Nptx1, Abhd2, Sema7a, Pdzrn4, mmu-miR-3101-5p, Tmub1, St3gal4, Vcp, Mir5097,
Tlcd3b, Ppp2r2c, Mir694, Jade2, Heca, Tlx2, mmu-miR-3082-5p, mmu-miR-3084-3p, Actl10, Amot, Mmp11, mmu-miR-1249-5p, mmu-miR-532-5p, Adamts9, Xylt2, mmu-miR-181c-3p, Ckap4, Mir137, Dcc, Itga5, 1810010H24Rik, Cacna1s, Rtl6, Ppp5c, mmu-miR-466f,
Pacs1, Rbms1, Emc6, Skil, Ddx17, Arsg, Mir466q, Mir6364, Ctcf, Ube2s, Sp8, mmu-miR-495-5p, mmu-miR-504-5p, Mat2a, Snora75, Ptch1, Zbtb44, Mir344i, Chd8, Mir5127, Hes3, Enah, Hecw2, mmu-miR-3066-3p, Picalm,
Gm3086, Itgb8, Nip7, Bcl11a, Isl2, Gm7367
